spermatogenic failure 23
Danio rerio, Alliance of Genome Resources disease annotations

A spermatogenic failure that is characterized by autosomal recessive inheritance of nonobstructive azoospermia that has material basis in mutation in the TEX14 gene on chromosome 17q23.

Identifier: DOID:0070181
Synonyms: SPGF23; TEX14-RELATED CONDITION
Parent terms: is a autosomal recessive disease; is a spermatogenic failure; is a azoospermia
Evidence codes: IEA electronic annotation

Associated genes (1):
- tex14 (testis expressed 14, intercellular bridge forming factor): implicated via orthology, IEA based on TEX14 (Hsa)
